# positive regulation of TORC1 signaling

Organism: Xenopus laevis
Source: Gene Ontology annotations
Aspect: biological process
Evidence codes: IEA electronic annotation; ISS sequence or structural similarity

Any process that activates or increases the frequency, rate or extent of TORC1 signaling.

Genes annotated directly (1):
- wdr24.L (WD repeat domain 24 L homeolog): acts upstream of or within, ISS; IEA

Genes annotated directly: acts upstream of or within, ISS (10):
akt1.S, lamtor3.L, lamtor3l.L, seh1l.L, seh1l.S, lamtor2.L, gpr137b.L, lamtor2.S, lamtor5.S, lamtor1.S

Genes annotated directly: acts upstream of or within, IEA (5):
- rragd.S (Ras related GTP binding D S homeolog)
- rragd.L (Ras related GTP binding D L homeolog)
- klhl22.S (kelch like family member 22 S homeolog)
- klhl22.L (kelch like family member 22 L homeolog)
- rragc.S (Ras related GTP binding C S homeolog)

Identifier: GO:1904263
Synonyms: positive regulation of TORC1 signal transduction; up regulation of TORC1 signal transduction; up regulation of TORC1 signaling; up-regulation of TORC1 signal transduction; up-regulation of TORC1 signaling; upregulation of TORC1 signal transduction
Parent terms: is a positive regulation of TOR signaling; is a regulation of TORC1 signaling
Regulates: positively regulates TORC1 signaling
